# Thsd4

Organism: Mus musculus
Source: miEAA, miRTarBase mature

microRNAs (10):
- mmu-miR-329-3p
- mmu-miR-466k
- mmu-miR-466i-5p
- mmu-miR-466i-3p
- mmu-miR-466f
- mmu-miR-466d-5p
- mmu-miR-149-5p
- mmu-miR-466f-5p
- mmu-miR-362-3p
- mmu-miR-466l-5p
